Curated Gene Ontology annotations of one organism
Evidence codes: ISS sequence or structural similarity

extracellular region (cellular component, GO:0005576)
- G (Major surface glycoprotein G): located in, ISS

host cell Golgi membrane (cellular component, GO:0044178)
- F (Fusion glycoprotein F0): located in, ISS
- SH (Small hydrophobic protein): located in, ISS

host cell cytoplasm (cellular component, GO:0030430)
- N (Nucleoprotein): located in, ISS
- 1C (Non-structural protein 1): located in, ISS
- P (Phosphoprotein): located in, ISS

host cell endoplasmic reticulum membrane (cellular component, GO:0044167)
- SH: located in, ISS

host cell mitochondrion (cellular component, GO:0033650)
- 1C: located in, ISS
- 1B (Non-structural protein 2): located in, ISS

host cell nucleus (cellular component, GO:0042025)
- 1C: located in, ISS

host cell plasma membrane (cellular component, GO:0020002)
- F: located in, ISS
- G: located in, ISS
- SH: located in, ISS

virion membrane (cellular component, GO:0055036)
- F: located in, ISS
- G: located in, ISS
- SH: located in, ISS

Organism: Human respiratory syncytial virus (subgroup B / strain 18537)
